renin secretion into blood stream
Gallus gallus, Gene Ontology annotations

The regulated release of renin into the blood stream by juxtoglomerular cells.

Identifier: GO:0002001
Synonyms: renin release into blood stream
Parent terms: is a protein secretion; is a signal release; part of renal response to blood flow involved in circulatory renin-angiotensin regulation of systemic arterial blood pressure
Aspect: biological process
Evidence codes: IEA electronic annotation

Genes annotated directly (1):
- EDNRB (endothelin receptor type B): involved in, IEA
